# spermatogenic failure 33

Organism: Rattus norvegicus
Source: Rat Genome Database disease ontology annotations
Evidence codes: ISO sequence orthology

A spermatogenic failure characterized by multiple morphologic abnormalities of the flagella resulting in immotile spermatozoa and infertility that has material basis in homozygous or compound heterozygous mutation in the WDR66 gene on chromosome 12q24.31.

Genes annotated directly (1):
- Cfap251 (cilia and flagella associated protein 251): ISO from OMIM; ISO from ClinVar PMID:25741868

Identifier: DOID:0111915
Synonyms: CFAP251-RELATED CONDITION; SPGF33
Parent terms: is a autosomal recessive disease; is a spermatogenic failure
